Disease: exudative vitreoretinopathy 2, X-linked
Species: Homo sapiens
Database: GenCC gene-disease validity submissions
Identifier: MONDO:0010588

Genes (1):
- NDP (norrin cystine knot growth factor NDP): strong (x-linked, Labcorp Genetics (formerly Invitae)) PMID:7794001 PMID:7794002; definitive (x-linked, G2P) PMID:8252044 PMID:8535448
